C6orf89 (Homo sapiens): relations recorded in MSigDB transcription factor motif sets

C6orf89 has its expression controlled by E2F1; ELK1; ETS2; GTF3A; MAZ; TFAP2A; TFAP2C.